Organism: Homo sapiens
Source: Harmonizome dataset InterPro Predicted Protein Domain Annotations
Set type: protein domain
Association: protein-protein domain associations by sequence similarity to domain signatures
Measurement: association by computational motif search

Genes (27):
- CUX1 (cut like homeobox 1)
- CUX2 (cut like homeobox 2)
- EDF1 (endothelial differentiation related factor 1)
- HMBOX1 (homeobox containing 1)
- HNF1A (HNF1 homeobox A)
- HNF1B (HNF1 homeobox B)
- ONECUT1 (one cut homeobox 1)
- ONECUT2 (one cut homeobox 2)
- ONECUT3 (one cut homeobox 3)
- POU1F1 (POU class 1 homeobox 1)
- POU2F1 (POU class 2 homeobox 1)
- POU2F2 (POU class 2 homeobox 2)
- POU2F3 (POU class 2 homeobox 3)
- POU3F1 (POU class 3 homeobox 1)
- POU3F2 (POU class 3 homeobox 2)
- POU3F3 (POU class 3 homeobox 3)
- POU3F4 (POU class 3 homeobox 4)
- POU4F1 (POU class 4 homeobox 1)
- POU4F2 (POU class 4 homeobox 2)
- POU4F3 (POU class 4 homeobox 3)
- POU5F1 (POU class 5 homeobox 1)
- POU5F1B (POU class 5 homeobox 1B)
- POU5F2 (POU domain class 5, transcription factor 2)
- POU6F1 (POU class 6 homeobox 1)
- POU6F2 (POU class 6 homeobox 2)
- SATB1 (SATB homeobox 1)
- SATB2 (SATB homeobox 2)

Gene list: Lambda repressor-like, DNA-binding domain
Link: https://www.ebi.ac.uk/interpro/entry/IPR010982
